Organism: Caenorhabditis elegans
Source: Gene Ontology annotations
Aspect: biological process
Evidence codes: IBA biological aspect of ancestor; IMP mutant phenotype

Genes annotated directly (7):
- eat-4 (Major facilitator superfamily (MFS) profile domain-containing protein;putative vesicular glutamate transporter eat-4): involved in, IBA
- lnp-1 (Endoplasmic reticulum junction formation protein lunapark;Endoplasmic reticulum junction formation protein lunapark-1): involved in, IMP PMID:18279315
- syd-2 (Liprin-alpha): involved in, IMP PMID:10517634
- unc-37 (Transcription factor unc-37): involved in, IMP PMID:11245684
- unc-4 (Homeobox protein unc-4): involved in, IMP PMID:11245684; IMP PMID:17289921; IMP PMID:22619391
- vglu-2 (Major facilitator superfamily (MFS) profile domain-containing protein): involved in, IBA
- vglu-3 (putative vesicular glutamate transporter vglu-3): involved in, IBA

Further genes annotated to more specific terms (53):
prk-2, ddi-1, pmk-3, cima-1, ced-4, ced-9, cdk-5, bli-4, kpc-1, dmd-10, egl-21, ppm-2, akt-2, myrf-2, ceh-28, egl-20, egl-3, lin-7, cul-1, cyy-1, unc-6, dmd-5, rpm-1, vps-35, daf-16,
ced-3, daf-2, myrf-1, clr-1, aex-5, mkk-4, unc-104, atg-9, egl-1, unc-69, ins-4, pdk-1, ric-7, cebp-1, gsnl-1, dlk-1, daf-28, casy-1, spc-1, skr-1, mak-2, gon-1, unc-76, fsn-1, unc-40,
age-1, ins-6, akt-1

GO term: regulation of synapse structure or activity
Any process that modulates the physical form or the activity of a synapse, the junction between a neuron and a target (neuron, muscle, or secretory cell).
Identifier: GO:0050803
Parent terms: is a regulation of biological quality
Child terms with annotated genes: regulation of synapse organization (56)
